# radial spoke head

Organism: Danio rerio
Source: Gene Ontology annotations
Aspect: cellular component
Evidence codes: ISS sequence or structural similarity

Protein complex forming portion of the radial spoke that is orthogonal to the elongated stalk and which projects towards the central pair of microtubules within the ciliary or flagellum axoneme.

Genes annotated directly (1):
- rsph9 (radial spoke head component 9): part of, ISS

Identifier: GO:0001535
Synonyms: radial spokehead
Parent terms: is a protein-containing complex; part of radial spoke
